IKZF1 (IKAROS family zinc finger 1) (part 5 of 8)
Homo sapiens, GTRD 20.06

Method: at least one ChIP-seq meta-cluster of the factor in the promoter, -1000 to +100 bp from the transcription start site

Bound genes, continued:
GIMAP1, GIMAP1-GIMAP5, GIMAP2, GIMAP6, GIMAP8, GIN1, GINM1, GINS1, GINS2, GINS3, GINS4, GIPC1, GIPC2, GIPR, GIRGL, GIT1, GIT2, GJA1, GJA3, GJA4, GJC1, GJC3, GJD4, GK, GK5,
GKAP1, GLA, GLB1, GLB1L3, GLCCI1, GLCE, GLDC, GLDN, GLE1, GLG1, GLI1, GLI3, GLI4, GLIPR1, GLIPR1L1, GLIPR1L2, GLIPR2, GLIS2, GLIS2-AS1, GLIS3, GLMN, GLO1, GLOD4, GLOD5, GLP2R,
GLRA1, GLRA3, GLRX, GLRX2, GLRX3, GLRX5, GLS, GLT8D1, GLT8D2, GLTC1, GLTP, GLUD1, GLUD1P2, GLUD1P3, GLUL, GLYATL1-AS1, GLYCTK, GM2A, GMCL1, GMDS, GMDS-DT, GMEB1, GMFB, GMFG, GMIP,
GMNN, GMPPA, GMPPB, GMPR, GMPR2, GMPS, GNA11, GNA12, GNA13, GNA15, GNA15-DT, GNAI1, GNAI2, GNAI3, GNAL, GNAO1, GNAO1-DT, GNAQ, GNAS, GNAS-AS1, GNAT2, GNB1, GNB1-DT, GNB1L, GNB2,
GNB4, GNB5, GNE, GNG10, GNG12-AS1, GNG13, GNG2, GNG5, GNG8, GNGT1, GNGT2, GNL1, GNL2, GNL3, GNL3L, GNLY, GNPDA1, GNPDA2, GNPNAT1, GNPTAB, GNPTG, GNRHR2, GNS, GOLGA1, GOLGA2,
GOLGA3, GOLGA4-AS1, GOLGA7, GOLGA7B-DT, GOLGA8A, GOLGA8B, GOLGB1, GOLIM4, GOLM1, GOLM2, GOLPH3, GOLPH3L, GOLT1A, GOLT1B, GON4L, GON7, GOPC, GORAB, GORAB-AS1, GORASP1, GORASP2, GOSR1, GOSR2, GOT1, GOT1-DT,
GOT2, GOT2P7, GP1BA, GP6, GP9, GPAA1, GPALPP1, GPAM, GPANK1, GPAT3, GPAT4, GPATCH11, GPATCH3, GPATCH4, GPATCH8, GPBAR1, GPBP1, GPBP1L1, GPC2, GPC4, GPC6, GPCPD1, GPD2, GPER1, GPHA2,
GPHN, GPHRA, GPHRB, GPI, GPKOW, GPLD1, GPN1, GPN2-AS1, GPN3, GPNMB, GPR107, GPR108, GPR132, GPR137, GPR137B, GPR137C, GPR141, GPR143, GPR146, GPR148, GPR150, GPR155, GPR156, GPR157, GPR160,
GPR161, GPR162, GPR17, GPR171, GPR174, GPR176, GPR176-DT, GPR179, GPR18, GPR180, GPR183, GPR19, GPR199P, GPR35, GPR37, GPR4, GPR55, GPR6, GPR62, GPR63, GPR68, GPR82, GPR84, GPR85, GPRACR,
GPRC5B, GPRC5C, GPRC5D, GPRC5D-AS1, GPRIN3, GPS1, GPS2, GPSM1, GPSM2, GPSM3, GPT2, GPX1, GPX3, GPX4, GPX8, GRAMD1A, GRAMD1B, GRAMD1C, GRAMD2A, GRAMD2B, GRAMD4, GRAP, GRAP2, GRASLND, GRB10,
GRB14, GRB2, GRB7, GREB1, GREB1L, GREM1, GREM2, GRHL1, GRHL2, GRHL3, GRIA4, GRID2, GRID2IP, GRIK5, GRIN2A, GRIN2D, GRIN3B, GRINA, GRIP2, GRIPAP1, GRK1, GRK2, GRK3, GRK3-AS1, GRK4,
GRK5, GRK6, GRM7, GRM8, GRN, GRPEL2, GRSF1, GRWD1, GS1-204I12.4, GS1-24F4.2, GSAP, GSDMB, GSDMD, GSDME, GSE1, GSEC, GSG1L2, GSK3A, GSK3B, GSK3B-DT, GSN, GSN-AS1, GSPT1, GSR, GSS,
GSTA2, GSTA3, GSTA4, GSTCD, GSTK1, GSTM2, GSTM3, GSTM4, GSTO1, GSTO2, GSTP1, GSTZ1, GSX2, GTF2A1, GTF2A1-AS1, GTF2A2, GTF2B, GTF2E1, GTF2E2, GTF2F1, GTF2F2, GTF2F2P2, GTF2H1, GTF2H2C, GTF2H4,
GTF2H5, GTF2I, GTF2IP1, GTF2IP12, GTF2IP3, GTF2IP4, GTF2IRD1, GTF2IRD1P1, GTF2IRD2, GTF2IRD2B, GTF2IRD2P1, GTF3A, GTF3C1, GTF3C2, GTF3C2-AS2, GTF3C3, GTF3C4, GTF3C5, GTF3C6, GTPBP1, GTPBP2, GTPBP3, GTPBP4, GTPBP6, GTPBP8,
GTSE1, GTSE1-DT, GUCA1B, GUCD1, GUCY1A1, GUCY1B1, GUCY1B2, GUCY2D, GUF1, GUK1, GULP1, GUSB, GUSBP1, GUSBP11, GUSBP2, GUSBP5, GVINP1, GVINP2, GVQW3, GXYLT1, GXYLT1P5, GYG1, GYPA, GYPB, GYPC,
GYPE, GYS1, GYS2, GZF1, GZMA, GZMK, GZMOP, H1-0, H1-10, H1-3, H1-4, H1-5, H1-8, H1-9P, H2AC11, H2AC12, H2AC13, H2AC14, H2AC15, H2AC20, H2AC21, H2AC6, H2AC7, H2AC8, H2AC9P,
H2AJ, H2AX, H2AZ1, H2AZ2, H2AZ2-DT, H2BC11, H2BC13, H2BC14, H2BC15, H2BC18, H2BC20P, H2BC21, H2BC3, H2BC4, H2BC5, H2BC7, H2BC9, H3-3A, H3-3B, H3C1, H3C10, H3C12, H3C4, H3C6, H3C9P,
H3P32, H3P33, H3P41, H4C1, H4C11, H4C12, H4C13, H4C16, H4C2, H4C3, H4C5, H4C8, H4C9, H6PD, HAAO, HABP2, HACD1, HACD2, HACD3, HACE1, HACL1, HACL2, HADH, HADHA, HADHB,
HAGH, HAGHL, HAMP, HAPLN2, HAPLN4, HAPSTR1, HAR1B, HARBI1, HARS1, HARS2, HAS1, HAS3, HASPIN, HAT1, HAUS1, HAUS2, HAUS4, HAUS5, HAUS5-DT, HAUS6, HAUS7, HAVCR2, HAX1, HBAP1, HBB,
HBD, HBEGF, HBG1, HBM, HBP1, HBQ1, HBS1L, HCCS, HCCS-DT, HCFC1, HCFC1-AS1, HCFC1R1, HCFC2, HCG20, HCG22, HCG25, HCG27, HCG9, HCK, HCN3, HCP5, HCRT, HCRTR1, HCST, HDAC1,
HDAC2, HDAC3, HDAC4, HDAC5, HDAC6, HDAC7, HDAC8, HDAC9, HDDC2, HDGF, HDGFL1, HDGFL2, HDGFL3, HDHD2, HDHD3, HDHD5, HDHD5-AS1, HDLBP, HEATR1, HEATR4, HEATR5A, HEATR5A-DT, HEATR5B, HEATR6, HEBP1,
HEBP2, HECA, HECTD1, HECTD2, HECTD3, HECTD4, HECW1-IT1, HECW2, HECW2-AS1, HEG1, HELB, HELLS, HELQ, HELZ, HELZ2, HEMGN, HEMK1, HEMK2, HEPACAM2, HEPH, HERC1, HERC2, HERC2P2, HERC2P3, HERC2P9,
HERC3, HERC4, HERC5, HERC6, HERPUD1, HERPUD2, HERPUD2-AS1, HES1, HES2, HES4, HES6, HESX1, HEXA, HEXA-AS1, HEXB, HEXD, HEXIM1, HEXIM2, HEY1, HEY2, HEY2-AS1, HEYL, HFE, HFM1, HGD,
HGFAC, HGS, HGSNAT, HHAT, HHATL, HHEX, HHLA2, HIBADH, HIBCH, HIC1, HID1, HID1-AS1, HIF1A, HIF1A-AS3, HIF1AN, HIF3A, HIGD1A, HIGD1AP13, HIGD1C, HIGD2A, HIGD2B, HIKESHI, HILPDA, HILPDA-AS1, HINFP,
HINT1, HINT2, HINT3, HIP1, HIP1R, HIPK1, HIPK1-AS1, HIPK3, HIRA, HISLA, HIST1H3B, HIST2H2AA3, HIVEP1, HIVEP2, HIVEP3, HJURP, HJV, HK1, HKDC1, HLA-A, HLA-B, HLA-C, HLA-DMA, HLA-DMB, HLA-DOA,
HLA-DPA1, HLA-DPB1, HLA-DQA1, HLA-DQB1, HLA-DRB1, HLA-DRB5, HLA-E, HLA-F, HLA-F-AS1, HLA-L, HLCS, HLCS-AS1, HLF, HLTF, HLTF-AS1, HM13, HM13-AS1, HM13-IT1, HMBOX1, HMBS, HMCES, HMCN1, HMCN2, HMG20A, HMGA1,
HMGA2, HMGB1, HMGB1P35, HMGB1P7, HMGB2, HMGB3, HMGB3P27, HMGB3P4, HMGCL, HMGCR, HMGCS1, HMGN1, HMGN1P15, HMGN1P23, HMGN1P32, HMGN2, HMGN3-AS1, HMGN4, HMGN5, HMGXB3, HMGXB4, HMHB1, HMMR, HMOX1, HMOX2,
HMSD, HMX3, HNF1A-AS1, HNF1B, HNF4A, HNF4A-AS1, HNF4G, HNMT, HNRNPA0, HNRNPA1, HNRNPA1L2, HNRNPA1P49, HNRNPA2B1, HNRNPA3, HNRNPA3P16, HNRNPAB, HNRNPC, HNRNPD, HNRNPDL, HNRNPF, HNRNPH1, HNRNPH2, HNRNPH3, HNRNPK, HNRNPL,
HNRNPLL, HNRNPM, HNRNPR, HNRNPU, HNRNPUL1, HNRNPUL2, HNRNPUL2-BSCL2, HOMER1, HOMER2, HOMER3, HOMEZ, HOOK1, HOOK2, HOOK3, HOPX, HORMAD2, HOTAIR, HOXA1, HOXA11-AS, HOXA3, HOXB-AS1, HOXB1, HOXB2, HOXB3, HOXB5,
HOXB6, HOXB7, HOXC4, HOXC5, HOXD1, HOXD3, HP1BP3, HPCA, HPCAL1, HPD, HPDL, HPF1, HPGD, HPN, HPRT1, HPS1, HPS3, HPS4, HPS5, HPS6, HPSE, HPX, HR, HRAS, HRC,
HRCT1, HRH1, HRH2, HRK, HROB, HS3ST1, HS3ST3A1, HS3ST3B1, HS3ST5, HS6ST1, hsa-mir-423, HSBP1, HSCB, HSD11B1, HSD11B1-AS1, HSD11B1L, HSD17B1, HSD17B1-AS1, HSD17B11, HSD17B12, HSD17B14, HSD17B3, HSD17B4, HSD17B6, HSD17B7,
HSD17B7P2, HSD3B1, HSD3B7, HSD52, HSDL1, HSDL2, HSF1, HSF2, HSF2BP, HSF4, HSH2D, HSP90AA1, HSP90AB1, HSP90AB3P, HSP90B1, HSPA13, HSPA14, HSPA1A, HSPA1B, HSPA1L, HSPA2, HSPA2-AS1, HSPA4, HSPA4L, HSPA5,
HSPA5-DT, HSPA6, HSPA8, HSPA8P4, HSPA9, HSPB1, HSPB2, HSPB6, HSPB7, HSPB9, HSPBAP1, HSPBP1, HSPD1, HSPE1, HSPE1-MOB4, HSPG2, HSPH1, HTATIP2, HTATSF1, HTD2, HTR1A, HTR3A, HTR3D, HTR3E, HTR5A,
HTR7, HTR7P1, HTRA2, HTT, HTT-AS, HUS1, HUWE1, HVCN1, HYAL1, HYAL2, HYAL3, HYCC1, HYCC2, HYI, HYI-AS1, HYKK, HYLS1, HYOU1, HYPK, IAH1, IAPP, IARS1, IARS2, IBA57, IBA57-DT,
IBTK, ICA1, ICA1L, ICAM1, ICAM2, ICAM4, ICAM4-AS1, ICAM5, ICE1, ICE2, ICMT, ICMT-DT, ID1, ID2, ID2-AS1, ID3, ID4, IDE, IDH1, IDH1-AS1, IDH2, IDH3A, IDH3B, IDI1, IDNK,
IDO1, IDO2, IDS, IDUA, IER2, IER3, IER5, IER5L, IFFO1, IFFO2, IFI16, IFI27, IFI27L1, IFI27L2, IFI30, IFI35, IFI44, IFI44L, IFI6, IFIH1, IFIT1, IFIT2, IFIT3, IFIT5, IFITM1,
IFITM2, IFITM3, IFITM5, IFNA11P, IFNAR1, IFNAR2, IFNAR2-IL10RB, IFNB1, IFNG, IFNG-AS1, IFNGR1, IFNGR2, IFNL1, IFNLR1, IFRD1, IFRD2, IFT122, IFT140, IFT172, IFT20, IFT22, IFT25, IFT27, IFT38, IFT46,
IFT52, IFT54, IFT56, IFT57, IFT70B, IFT74, IFT74-AS1, IFT80, IFT81, IFT88, IFTAP, IGBP1, IGDCC3, IGDCC4, IGF1, IGF1R, IGF2BP1, IGF2BP2, IGF2BP3, IGF2R, IGFBP3, IGFBP4, IGFBP6, IGFBP7, IGFBP7-AS1,
IGFL2, IGFL2-AS1, IGFL4, IGFLR1, IGHD7-27, IGHJ1, IGHJ1P, IGHM, IGHMBP2, IGHV1-2, IGHV1-24, IGHV1-67, IGHV1-69-2, IGHV1-69D, IGHV2-26, IGHV2-70, IGHV2-70D, IGHV3-32, IGHV3-33, IGHV3-37, IGHV3-53, IGHV3-63, IGHV3-65, IGHV3-66, IGHV3-7,
IGHV4-28, IGHV4-34, IGHV5-78, IGHV6-1, IGHV7-34-1, IGHV7-81, IGHVII-44-2, IGHVII-60-1, IGHVII-62-1, IGKC, IGKV1-8, IGKV1D-43, IGKV1D-8, IGKV2-28, IGKV2-30, IGKV2D-18, IGKV2D-28, IGKV2D-30, IGKV3-11, IGKV3-20, IGKV3D-7, IGLC4, IGLJ4, IGLJ5, IGLL1,
IGLL5, IGLV1-36, IGLV1-40, IGLV1-44, IGLV1-47, IGLV1-51, IGLV11-55, IGLV2-28, IGLV3-10, IGLV3-16, IGLV3-19, IGLV3-21, IGLV3-22, IGLV3-25, IGLV3-27, IGLV3-32, IGLV3-6, IGLV3-9, IGLV4-3, IGLV4-69, IGLV5-45, IGLV5-48, IGLV6-57, IGLV7-43, IGLV7-46,
IGLV8-61, IGLV9-49, IGLVI-68, IGLVI-70, IGLVVII-41-1, IGSF1, IGSF11, IGSF11-AS1, IGSF22, IGSF23, IGSF3, IGSF8, IGSF9, IK, IKBIP, IKBKB, IKBKB-DT, IKBKE, IKBKG, IKZF1, IKZF2, IKZF3, IKZF4, IKZF5, IL10,
IL10RA, IL10RB, IL11RA, IL12A, IL12B, IL12RB1, IL12RB2, IL13RA1, IL15, IL15RA, IL16, IL17B, IL17C, IL17D, IL17RA, IL17RB, IL17RC, IL17RD, IL17RE, IL17REL, IL18, IL18BP, IL18R1, IL18RAP, IL19,
IL1B, IL1R1, IL1R2, IL1RAP, IL1RN, IL20, IL20RA, IL20RB, IL21R, IL21R-AS1, IL23A, IL23R, IL24, IL2RB, IL2RG, IL32, IL34, IL36B, IL36RN, IL38, IL3RA, IL40, IL4I1, IL4R, IL5,
IL5RA, IL6, IL6R, IL6R-AS1, IL6ST, IL6ST-DT, IL7, IL7R, IL9R, IL9RP4, ILDR1, ILDR2, ILF2, ILF3, ILF3-DT, ILK, ILKAP, ILRUN, ILRUN-AS1, IMMP2L, IMMT, IMP3, IMP4, IMPA1, IMPA2,
IMPACT, IMPDH1, IMPDH2, IMPG1, INAFM1, INAVA, INCA1, INCENP, ING1, ING2, ING3, ING4, ING5, INHA, INHBA, INHBE, INIP, INKA1, INKA2, INKA2-AS1, INO80, INO80B, INO80B-WBP1, INO80C, INO80D,
INO80E, INPP1, INPP4A, INPP4B, INPP5A, INPP5B, INPP5D, INPP5E, INPP5F, INPP5J, INPP5K, INPPL1, INSC, INSIG1, INSIG1-DT, INSIG2, INSL6, INSR, INSYN2B, INTS1, INTS10, INTS11, INTS12, INTS13, INTS14,
INTS15, INTS2, INTS3, INTS4, INTS5, INTS6, INTS6-AS1, INTS6L, INTS6L-AS1, INTS7, INTS8, INTS9, INTU, INVS, IP6K2, IPCEF1, IPMK, IPO11, IPO13, IPO4, IPO5, IPO7, IPO8, IPO8P1, IPO9,
IPO9-AS1, IPPK, IQCB1, IQCC, IQCE, IQCH, IQCH-AS1, IQCK, IQCN, IQGAP1, IQGAP2, IQGAP3, IQSEC1, IQSEC2, IQSEC3, IQUB, IRAG2, IRAK1, IRAK2, IRAK3, IRAK4, IREB2, IRF1, IRF2, IRF2-DT,
IRF2BP2, IRF2BPL, IRF3, IRF4, IRF5, IRF6, IRF7, IRF8, IRF9, IRGM, IRGQ, IRS1, IRS2, IRX3, IRX4, IRX5, ISCA2, ISCU, ISG15, ISG20, ISG20L2, ISL2, ISLR, ISLR2, ISOC2,
IST1, ISX, ISY1, ISY1-RAB43, ISYNA1, ITCH, ITFG1, ITFG2, ITFG2-AS1, ITGA10, ITGA11, ITGA2B, ITGA3, ITGA4, ITGA5, ITGA7, ITGA9, ITGAD, ITGAL, ITGAM, ITGAV, ITGB1, ITGB1-DT, ITGB1BP1, ITGB1BP2,
ITGB2, ITGB2-AS1, ITGB3, ITGB3BP, ITGB4, ITGB5, ITGB6, ITGB7, ITGB8, ITIH1, ITIH2, ITIH3, ITIH4, ITLN2, ITM2A, ITM2BP1, ITM2C, ITPA, ITPK1, ITPKA, ITPKB, ITPKB-IT1, ITPKC, ITPR1, ITPR1-DT,
ITPR2, ITPR3, ITPRID2, ITPRIP, ITPRIPL2, ITSN1, ITSN2, IVD, IVL, IVNS1ABP, IWS1, IZUMO1, IZUMO4, JADE1, JADE2, JADE3, JAG1, JAG2, JAGN1, JAK2, JAK3, JAML, JARID2, JARID2-AS1, JAZF1,
JCHAIN, JDP2, JHY, JKAMP, JMJD1C, JMJD1C-AS1, JMJD4, JMJD6, JMJD8, JMY, JOSD1, JOSD2, JPH2, JPH3, JPH4, JPT1, JPX, JRK, JRKL, JSRP1, JTB, JTB-DT, JUN, JUNB, JUND,
JUP, KALRN, KANK1, KANK2, KANK3, KANSL1, KANSL1-AS1, KANSL1L, KANSL2, KANSL3, KANTR, KARS1, KARS1P1, KASH5, KAT2A, KAT2B, KAT5, KAT6A, KAT6B, KAT7, KAT8, KATNA1, KATNAL1, KATNAL2, KATNB1,
KATNBL1, KATNIP, KAZALD1, KAZALD1-DT, KBTBD11, KBTBD13, KBTBD2, KBTBD3, KBTBD4, KBTBD6, KBTBD6-DT, KBTBD7, KBTBD8, KC6, KCMF1, KCNA2, KCNA3, KCNA5, KCNAB1, KCNAB2, KCNB1, KCNC3, KCNC4, KCND1, KCND2,
KCNG4, KCNH1, KCNH2, KCNH3, KCNH4, KCNH5, KCNH8, KCNIP1, KCNIP1-OT1, KCNIP2, KCNIP2-AS1, KCNJ1, KCNJ10, KCNJ11, KCNJ15, KCNJ2, KCNJ2-AS1, KCNJ4, KCNJ5-AS1, KCNJ9, KCNK1, KCNK10, KCNK12, KCNK15, KCNK17,
KCNK3, KCNK6, KCNK9, KCNMA1, KCNMA1-AS1, KCNMB3, KCNMB4, KCNN1, KCNN3, KCNN4, KCNQ1, KCNQ1OT1, KCNQ2, KCNQ4, KCNQ5, KCNS2, KCNS3, KCNT1, KCP, KCTD1, KCTD10, KCTD11, KCTD12, KCTD13, KCTD14,
KCTD15, KCTD16, KCTD17, KCTD19, KCTD2, KCTD20, KCTD21, KCTD21-AS1, KCTD3, KCTD4, KCTD5, KCTD6, KCTD7, KCTD9, KDELR1, KDELR2, KDELR3, KDM1A, KDM1B, KDM2A, KDM2B, KDM3A, KDM3B, KDM4A, KDM4B,
KDM4C, KDM4D, KDM4F, KDM5A, KDM5B, KDM5C, KDM6A, KDM6B, KDM7A, KDM7A-DT, KDM8, KDR, KDSR, KDSR-DT, KEAP1, KEL, KF459542.1, KHDC1, KHDC1-AS1, KHDC4, KHDRBS1, KHDRBS2, KHDRBS3, KHK, KHNYN,
KHSRP, KIAA0040, KIAA0232, KIAA0319, KIAA0319L, KIAA0513, KIAA0586, KIAA0825, KIAA0930, KIAA1143, KIAA1191, KIAA1217, KIAA1328, KIAA1328P1, KIAA1549, KIAA1549L, KIAA1586, KIAA1614, KIAA1671, KIAA1958, KIAA2013, KICS2, KIDINS220, KIF11, KIF13A,
KIF13B, KIF14, KIF15, KIF16B, KIF17, KIF18B, KIF19, KIF1A, KIF1B, KIF1C, KIF20A, KIF20B, KIF21A, KIF21B, KIF22, KIF23, KIF25, KIF26B, KIF27, KIF2A, KIF2C, KIF3A, KIF3B, KIF3C, KIF4A,
KIF5B, KIF5C, KIF6, KIF7, KIF9, KIFAP3, KIFBP, KIFC1, KIFC2, KIFC3, KIN, KIR3DX1, KIRREL2, KIRREL3, KIZ, KIZ-AS1, KL, KLC1, KLC2, KLC4, KLF10, KLF11, KLF13, KLF16, KLF2-DT,
KLF2P2, KLF3, KLF4, KLF5, KLF6, KLF7, KLHDC1, KLHDC10, KLHDC2, KLHDC3, KLHDC4, KLHDC8A, KLHDC8B, KLHDC9, KLHL11, KLHL12, KLHL14, KLHL17, KLHL18, KLHL2, KLHL20, KLHL21, KLHL22, KLHL24, KLHL26,
KLHL27, KLHL28, KLHL29, KLHL3, KLHL30, KLHL32, KLHL33, KLHL36, KLHL42, KLHL5, KLHL6, KLHL6-AS1, KLHL7, KLHL8, KLHL9, KLK1, KLK10, KLK2, KLK4, KLK8, KLKP1, KLLN, KLRC2, KLRD1, KLRF2,
KLRG1, KLRK1, KLRK1-AS1, KMO, KMT2A, KMT2B, KMT2C, KMT2D, KMT2E, KMT5A, KMT5B, KMT5C, KNCN, KNL1, KNSTRN, KNTC1, KPNA1, KPNA2, KPNA3, KPNA4, KPNA6, KPNB1, KPNB1-DT, KPTN, KRABD1,
KRABD2, KRABD3, KRABD4, KRABD5, KRAS, KRCC1, KREMEN2, KRI1, KRIT1, KRR1, KRT10, KRT10-AS1, KRT13, KRT14, KRT15, KRT16, KRT17, KRT18P13, KRT18P31, KRT19P2, KRT2, KRT36, KRT40, KRT5, KRT6B,
KRT6C, KRT7, KRT8, KRT80, KRT81, KRT85, KRT86, KRT8P12, KRTAP10-6, KRTAP10-8, KRTAP2-4, KRTAP4-2, KRTAP5-14P, KRTCAP2, KRTDAP, KSR1, KSR2, KTI12, KTN1, KTN1-AS1, KU-MEL-3, KYAT1, KYAT3, KYNU, L1CAM,
L2HGDH, L34079.2, L34079.3, L3HYPDH, L3MBTL1, L3MBTL2, L3MBTL3, L3MBTL4, LACC1, LACTB, LACTB2, LACTB2-AS1, LAD1, LAGE3, LAIR1, LAIR2, LAMA2, LAMA3, LAMA5, LAMB1, LAMB2, LAMB3, LAMB4, LAMC1, LAMC3,
LAMP1, LAMP2, LAMP3, LAMP5, LAMP5-AS1, LAMTOR1, LAMTOR2, LAMTOR4, LAMTOR5, LAMTOR5-AS1, LANCL1, LANCL2, LAP3, LAPTM4A, LAPTM4B, LAPTM5, LARGE-AS1, LARGE1, LARGE1-AS1, LARGE2, LARP1, LARP1B, LARP1BP1, LARP4, LARP4B,
LARP7, LARS1, LARS2, LAS1L, LASP1, LAT, LAT2, LATS1, LAX1, LAYN, LBHD1, LBR, LBX2, LBX2-AS1, LCA5L, LCDR, LCIIAR, LCK, LCLAT1, LCMT1, LCMT1-AS1, LCMT2, LCN10, LCN15, LCN2,
LCN6, LCN8, LCOR, LCORL, LCP1, LCP2, LCT-AS1, LCTL, LDAF1, LDAH, LDB1, LDC1P, LDHA, LDHB, LDHC, LDHD, LDLR, LDLRAD2, LDLRAD3, LDLRAD4, LDLRAP1, LEF1, LEF1-AS1, LEFTY1, LEKR1,
LEMD1, LEMD1-AS1, LEMD2, LEMD3, LENEP, LENG8, LENG8-AS1, LENG9, LEO1, LEPR, LEPROT, LERFS, LETM1, LETM2, LETMD1, LEUTX, LFNG, LGALS1, LGALS12, LGALS2, LGALS3, LGALS3BP, LGALS4, LGALS8, LGALS8-AS1,
LGALS9C, LGALSL, LGI3, LGI4, LGMN, LGR4, LGR5, LGR6, LHFPL5, LHFPL6, LHFPL7, LHPP, LHX2, LHX4, LHX6, LHX8, LHX9, LIAS, LIAT1, LIF, LIF-AS2, LIFR, LIG1, LIG3, LIG4,
LILRA1, LILRA2, LILRA4, LILRA5, LILRB1, LILRB2, LILRB3, LILRB4, LILRP2, LIM2, LIMA1, LIMCH1, LIMD1, LIMD2, LIME1, LIMK1, LIMK2, LIMS1, LIMS2, LIN28B, LIN37, LIN52, LIN54, LIN7B, LIN7C,
LIN9, LINC-PINT, LINC00028, LINC00052, LINC00106, LINC00158, LINC00163, LINC00173, LINC00229, LINC00240, LINC00243, LINC00254, LINC00278, LINC00303, LINC00316, LINC00320, LINC00323, LINC00324, LINC00327, LINC00336, LINC00339, LINC00355, LINC00383, LINC00385, LINC00397,
LINC00426, LINC00454, LINC00462, LINC00463, LINC00466, LINC00467, LINC00471, LINC00484, LINC00491, LINC00494, LINC00501, LINC00515, LINC00528, LINC00539, LINC00589, LINC00592, LINC00607, LINC00629, LINC00632, LINC00635, LINC00652, LINC00656, LINC00658, LINC00661, LINC00662,
LINC00665, LINC00667, LINC00680, LINC00685, LINC00689, LINC00690, LINC00838, LINC00853, LINC00856, LINC00861, LINC00863, LINC00869, LINC00870, LINC00877, LINC00881, LINC00885, LINC00886, LINC00896, LINC00898, LINC00910, LINC00921, LINC00926, LINC00928, LINC00933, LINC00937,
LINC00939, LINC00957, LINC00958, LINC00960, LINC00964, LINC00970, LINC00973, LINC00989, LINC00993, LINC00996, LINC01003, LINC01010, LINC01011, LINC01012, LINC01013, LINC01016, LINC01022, LINC01029, LINC01036, LINC01038, LINC01043, LINC01053, LINC01087, LINC01089, LINC01091,
LINC01097, LINC01101, LINC01108, LINC01115, LINC01121, LINC01124, LINC01126, LINC01128, LINC01132, LINC01133, LINC01134, LINC01140, LINC01144, LINC01145, LINC01152, LINC01159, LINC01162, LINC01168, LINC01169, LINC01191, LINC01192, LINC01194, LINC01204, LINC01206, LINC01215,
LINC01224, LINC01229, LINC01231, LINC01233, LINC01234, LINC01255, LINC01258, LINC01259, LINC01260, LINC01270, LINC01273, LINC01275, LINC01283, LINC01287, LINC01300, LINC01303, LINC01305, LINC01315, LINC01322, LINC01332, LINC01336, LINC01339, LINC01342, LINC01347, LINC01348,
LINC01353, LINC01359, LINC01364, LINC01366, LINC01376, LINC01391, LINC01397, LINC01398, LINC01399, LINC01409, LINC01410, LINC01414, LINC01426, LINC01431, LINC01433, LINC01447, LINC01451, LINC01456, LINC01460, LINC01465, LINC01471, LINC01480, LINC01482, LINC01483, LINC01485,
LINC01503, LINC01504, LINC01506, LINC01523, LINC01535, LINC01538, LINC01547, LINC01553, LINC01558, LINC01559, LINC01562, LINC01569, LINC01572, LINC01581, LINC01585, LINC01589, LINC01600, LINC01602, LINC01605, LINC01606, LINC01607, LINC01623, LINC01629, LINC01634, LINC01635,
LINC01664, LINC01679, LINC01684, LINC01686, LINC01697, LINC01703, LINC01711, LINC01730, LINC01770, LINC01775, LINC01778, LINC01779, LINC01805, LINC01806, LINC01812, LINC01816, LINC01825, LINC01827, LINC01843, LINC01844, LINC01852, LINC01864, LINC01875, LINC01890, LINC01895,
LINC01909, LINC01910, LINC01914, LINC01923, LINC01928, LINC01929, LINC01931, LINC01943, LINC01963, LINC01970, LINC01973, LINC01978, LINC01979, LINC01990, LINC01993, LINC02002, LINC02008, LINC02011, LINC02014, LINC02018, LINC02024, LINC02028, LINC02029, LINC02043, LINC02057,
LINC02064, LINC02067, LINC02068, LINC02090, LINC02099, LINC02105, LINC02112, LINC02118, LINC02124, LINC02130, LINC02139, LINC02154, LINC02160, LINC02166, LINC02168, LINC02174, LINC02175, LINC02193, LINC02195, LINC02200, LINC02202, LINC02226, LINC02241, LINC02244, LINC02248,
LINC02249, LINC02259, LINC02265, LINC02268, LINC02274, LINC02280, LINC02285, LINC02288, LINC02289, LINC02292, LINC02321, LINC02323, LINC02324, LINC02328, LINC02347, LINC02352, LINC02356, LINC02363, LINC02366, LINC02367, LINC02371, LINC02377, LINC02389, LINC02391, LINC02392,
LINC02404, LINC02420, LINC02423, LINC02453, LINC02454, LINC02458, LINC02476, LINC02482, LINC02511, LINC02525, LINC02532, LINC02540, LINC02541, LINC02547, LINC02550, LINC02569, LINC02572, LINC02576, LINC02577, LINC02579, LINC02583, LINC02593, LINC02608, LINC02611, LINC02613,
LINC02614, LINC02615, LINC02623, LINC02641, LINC02642, LINC02643, LINC02652, LINC02683, LINC02709, LINC02710, LINC02716, LINC02722, LINC02723, LINC02724, LINC02728, LINC02729, LINC02733, LINC02734, LINC02739, LINC02744, LINC02747, LINC02749, LINC02757, LINC02762, LINC02772,
LINC02777, LINC02817, LINC02831, LINC02843, LINC02846, LINC02851, LINC02860, LINC02862, LINC02863, LINC02864, LINC02869, LINC02872, LINC02875, LINC02882, LINC02893, LINC02898, LINC02901, LINC02909, LINC02912, LINC02920, LINC02944, LINC02955, LINC02957, LINC02965, LINC02971,
LINC02980, LINC02982, LINC02983, LINC02984, LINC02985, LINC02987, LINC03007, LINC03008, LINC03009, LINC03011, LINC03014, LINC03015, LINC03016, LINC03018, LINC03021, LINC03033, LINC03034, LINC03040, LINC03051, LINC03052, LINC03057, LINC03062, LINC03065, LINC03066, LINC03070,
LINC03100, LINC03102, LINC03106, LINC03107, LINC03126, LINC03133, LINC03140, LINC03143, LINC03146, LINC03224, LINC03227, LINC03234, LINC03235, LINGO1, LINGO4, LINS1, LIPA, LIPC, LIPE, LIPH, LIPT1, LIPT2, LIPT2-AS1, LITAF, LITATS1,
LIX1, LIX1L, LIX1L-AS1, LLGL1, LLGL2, LLPH, LLPH-DT, LMAN1, LMAN1L, LMAN2, LMBR1, LMBR1L, LMBRD1, LMBRD2, LMCD1, LMF1, LMF1-AS1, LMF2, LMLN, LMNA, LMNB1, LMNB1-DT, LMNB2, LMNTD2, LMO1,
LMO2, LMO3, LMO4, LMO7, LMOD1, LMTK1, LMTK2, LNC-LBCS, LNCATV, LNCMB1, LNCOG, LNP1, LNPEP, LNPK, LNX1, LNX1-AS2, LNX2, LOC100128059, LOC100128548, LOC100128939, LOC100129923, LOC100130357, LOC100130548, LOC100130612, LOC100132078,
LOC100132524, LOC100133029, LOC100271832, LOC100287290, LOC100287808, LOC100288637, LOC100289470, LOC100289479, LOC100419046, LOC100419293, LOC100419318, LOC100419891, LOC100419928, LOC100420066, LOC100420096, LOC100420114, LOC100420385, LOC100420647, LOC100421142, LOC100421173, LOC100421386, LOC100421622, LOC100422399, LOC100422418, LOC100505774,
LOC100505942, LOC100506235, LOC100506271, LOC100506444, LOC100506474, LOC100507053, LOC100507250, LOC100507562, LOC100533631, LOC100652758, LOC100967223, LOC100996437, LOC100996660, LOC101060067, LOC101926907, LOC101926948, LOC101927018, LOC101927253, LOC101927259, LOC101927344, LOC101927358, LOC101927410, LOC101927468, LOC101927572, LOC101927588,
LOC101927608, LOC101927609, LOC101927687, LOC101927702, LOC101927708, LOC101927793, LOC101927822, LOC101927839, LOC101927896, LOC101927993, LOC101928008, LOC101928053, LOC101928093, LOC101928107, LOC101928295, LOC101928389, LOC101928446, LOC101928525, LOC101928796, LOC101928893, LOC101928937, LOC101928965, LOC101928994, LOC101929104, LOC101929269,
LOC101929270, LOC101929408, LOC101929488, LOC101929494, LOC101929566, LOC101929609, LOC101929657, LOC101929698, LOC101929756, LOC102546299, LOC102723324, LOC102723544, LOC102723690, LOC102723701, LOC102723878, LOC102723971, LOC102724023, LOC102724446, LOC105274304, LOC105369147, LOC105369167, LOC105369187, LOC105369728, LOC105369885, LOC105370103,
LOC105370460, LOC105370489, LOC105370532, LOC105370670, LOC105370777, LOC105370792, LOC105370921, LOC105370969, LOC105371062, LOC105371079, LOC105371083, LOC105371240, LOC105371279, LOC105371430, LOC105371574, LOC105371597, LOC105371712, LOC105371734, LOC105371757, LOC105371773, LOC105371789, LOC105371824, LOC105371856, LOC105371899, LOC105372126,
LOC105372143, LOC105372165, LOC105372209, LOC105372244, LOC105372295, LOC105372430, LOC105372480, LOC105372738, LOC105373346, LOC105373440, LOC105373496, LOC105373757, LOC105373888, LOC105374042, LOC105374308, LOC105374593, LOC105374655, LOC105374796, LOC105374901, LOC105374971, LOC105375344, LOC105375523, LOC105375614, LOC105375743, LOC105375878,
LOC105375903, LOC105375924, LOC105376034, LOC105376174, LOC105376219, LOC105376314, LOC105376805, LOC105376892, LOC105376944, LOC105377043, LOC105377261, LOC105378242, LOC105378333, LOC105378482, LOC105378798, LOC105378933, LOC105379030, LOC105379311, LOC105379327, LOC107984574, LOC107984643, LOC107984948, LOC107985020, LOC107985101, LOC107985532,
LOC107985579, LOC107985688, LOC107986277, LOC107986837, LOC112268198, LOC117779438, LOC122455340, LOC124900192, LOC124900193, LOC124900228, LOC124900275, LOC124900285, LOC124900291, LOC124900305, LOC124900311, LOC124900316, LOC124900321, LOC124900323, LOC124900339, LOC124900346, LOC124900352, LOC124900372, LOC124900402, LOC124900406, LOC124900414,
LOC124900423, LOC124900430, LOC124900433, LOC124900450, LOC124900463, LOC124900476, LOC124900488, LOC124900516, LOC124900531, LOC124900557, LOC124900558, LOC124900562, LOC124901355, LOC124901405, LOC124901449, LOC124901499, LOC124901506, LOC124901507, LOC124901859, LOC124901990, LOC124902100, LOC124902108, LOC124902280, LOC124902333, LOC124902453,
LOC124902629, LOC124902723, LOC124902769, LOC124902827, LOC124902828, LOC124902860, LOC124902923, LOC124903031, LOC124903037, LOC124903372, LOC124903567, LOC124903629, LOC124903667, LOC124903670, LOC124903931, LOC124903956, LOC124904039, LOC124904135, LOC124904137, LOC124904154, LOC124904411, LOC124904478, LOC124904522, LOC124904542, LOC124904613,
LOC124904631, LOC124904634, LOC124904642, LOC124904668, LOC124904669, LOC124904671, LOC124904769, LOC124904795, LOC124904890, LOC124904917, LOC124904963, LOC124904983, LOC124905013, LOC124905092, LOC124905119, LOC124905134, LOC124905170, LOC124905349, LOC124906013, LOC124906140, LOC124906209, LOC124906346, LOC124906685, LOC124906712, LOC124907725,
LOC124907878, LOC124909376, LOC127814295, LOC196469, LOC283299, LOC283683, LOC284788, LOC388282, LOC389602, LOC391713, LOC392787, LOC400622, LOC440180, LOC613206, LOC642361, LOC644909, LOC645405, LOC645967, LOC646548, LOC729532, LOC729732, LOC730098, LOC730668, LOC93429, LOH12CR2,
LONP1, LONP2, LONRF1, LOX, LOXHD1, LOXL1, LOXL1-AS1, LOXL2, LOXL2-AS1, LOXL3, LOXL4, LPAR1, LPAR2, LPAR5, LPAR6, LPCAT1, LPCAT3, LPCAT4, LPGAT1, LPGAT1-AS1, LPIN1, LPIN2, LPIN3, LPL, LPP,
LPP-AS2, LPXN, LRATD1, LRATD2, LRBA, LRCH1, LRCH3, LRCH4, LRFN2, LRFN4, LRG1, LRGUK, LRIF1, LRIG1, LRIG2, LRIG2-DT, LRIG3, LRIG3-DT, LRP1, LRP1-AS, LRP10, LRP11-AS1, LRP12, LRP2BP, LRP3
